Organism: Homo sapiens
Source: HGNC gene groups

Members (8):
GMEB1, AIRE, DEAF1, SP110, SP100, SP140L, GMEB2, SP140

Gene group: SAND domain containing
The SAND domain is a conserved sequence motif found in a number of nuclear proteins, including the Sp100 family and NUDR (HGNC note - 'NUDR' is an alias and this gene has the approved symbol DEAF1). These are thought to play important roles in chromatin-dependent transcriptional regulation and are linked to many diseases. We have determined the three-dimensional (3D) structure of the SAND domain from Sp100b. The structure represents a novel alpha/beta fold, in which a conserved KDWK sequence motif is found within an alpha-helical, positively charged surface patch. References: PMID:11427895, PMID:20458168.
Identifier: HGNC group 3515
